Organism: Drosophila melanogaster
Source: Gene Ontology annotations
Aspect: biological process
Evidence codes: IEA electronic annotation

Genes annotated directly (1):
- qless (qless): involved in, IEA

Further genes annotated to more specific terms (14):
CG17221, Coq2, Coq8, Coq4, dare, Coq5, Coq6, ND-39, Coq9, Fdx1, Coq7, CG9410, Pdss2, Coq3

GO term: quinone biosynthetic process
The chemical reactions and pathways resulting in the formation of quinone.
Identifier: GO:1901663
Synonyms: quinone anabolism; quinone biosynthesis; quinone formation; quinone synthesis
Parent terms: is a ketone biosynthetic process; is a quinone metabolic process
Child terms with annotated genes: ubiquinone biosynthetic process (15)
